Organism: Rattus norvegicus
Source: Rat Genome Database disease ontology annotations
Evidence codes: ISO sequence orthology

Genes annotated directly (1):
- Gnai1 (G protein subunit alpha i1): ISO from OMIM; ISO from ClinVar PMID:25741868

Disease: NEURODEVELOPMENTAL DISORDER WITH HYPOTONIA, IMPAIRED SPEECH, AND BEHAVIORAL ABNORMALITIES
This disease is characterized by global developmental delay apparent since infancy or early childhood, hypotonia with delayed motor development, impaired intellectual development with significant speech delay or absent speech, and variable behavioral abnormalities, such as autism, repetitive actions, or aggression.
Identifier: DOID:9002595
Synonyms: GNAI1-related condition; GNAI1-related disorder; NEDHISB
Parent terms: is a Neurodevelopmental Disorders; is a Muscle Hypotonia; is a speech disorder
